Gene list: abnormality of the genital system
Species: Homo sapiens
Database: Harmonizome dataset HPO Gene-Disease Associations
Description: An abnormality of the genital system. (Human Phenotype Ontology, HP_0000078)
Link: http://compbio.charite.de/hpoweb/showterm?id=HP:0000078
Set type: phenotype
Association: gene-phenotype associations by mapping disease genes to disease phenotypes
Measurement: association by data aggregation

Genes (848):
A2ML1, AARS2, ABCA4, ABCD1, ABCD3, ABCD4, ACTA2, ACTB, ACTG2, AGA, AGGF1, AGPAT2, AIP, AIRE, AKR1C2, AKT1, AKT2, ALG1, ALG12, ALMS1, ALOX12B, ALX4, AMH, AMHR2, ANK1,
ANKRD11, ANOS1, ANTXR1, ANTXR2, AP1S2, APC, AR, ARID1A, ARID1B, ARL2BP, ARL6, ARMC5, ARNT2, ARSL, ARVCF, ARX, ATIC, ATM, ATPAF2, ATR, ATRX, AURKC, AXIN1, AXIN2, B3GALNT2,
B3GALT6, B3GLCT, B3GNT1, B4GALT7, B9D1, B9D2, BAX, BAZ1B, BBIP1, BBS1, BBS10, BBS12, BBS2, BBS4, BBS5, BBS7, BBS9, BCOR, BCS1L, BDNF, BEST1, BLM, BMP15, BMP4, BMPR1A,
BMPR1B, BRAF, BRCA1, BRCA2, BRIP1, BRWD3, BSCL2, BTK, BUB1, BUB1B, BUB3, C2CD3, C4A, CA4, CAMKMT, CARD9, CATSPER1, CATSPER2, CAV1, CBX2, CC2D2A, CCBE1, CCDC22, CCDC39, CCDC40,
CCDC8, CCNO, CCNQ, CD96, CDC6, CDH1, CDHR1, CDKN1C, CDT1, CEP290, CEP41, CEP57, CERKL, CFAP298, CFAP418, CFTR, CHD7, CHL1, CHRM3, CHRNA1, CHRND, CHRNG, CHST14, CHUK, CILK1,
CISD2, CITED2, CLEC7A, CLIC2, CLIP2, CLMP, CLP1, CLPP, CLRN1, CNBP, CNGA1, CNGB1, CNTN4, COL3A1, COL4A1, COL7A1, COLEC11, COMT, COQ2, COX7B, CPLANE1, CRB1, CRBN, CREBBP, CRPPA,
CRX, CTC1, CTCF, CTDP1, CTLA4, CTNNB1, CTNS, CUL4B, CUL7, CXCR4, CYB5A, CYP11A1, CYP11B1, CYP17A1, CYP19A1, CYP21A2, DAZ1, DBH, DCAF17, DCC, DCHS1, DCLRE1C, DCX, DHCR24, DHCR7,
DHDDS, DHH, DHODH, DIAPH2, DIS3L2, DKC1, DLL3, DMPK, DMRT1, DMRT2, DNAAF1, DNAAF3, DNAAF4, DNAAF5, DNAI1, DNAI2, DNAJC19, DOK7, DPAGT1, DPY19L2, DSP, DUSP6, DYNC2H1, DYNC2I1, DYNC2I2,
ECE1, EFNB1, EHMT1, EIF2B1, EIF2B2, EIF2B3, EIF2B4, EIF2B5, ELN, EMG1, EP300, EPCAM, EPG5, EPHX1, ERCC1, ERCC2, ERCC3, ERCC4, ERCC5, ERCC6, ERCC8, ESCO2, ESR1, ETFA, ETFB,
ETFDH, EVC, EVC2, EWSR1, EYS, EZH2, F10, F2, F5, F7, FAM111A, FAM161A, FANCA, FANCB, FANCC, FANCD2, FANCE, FANCF, FANCG, FANCI, FANCL, FANCM, FAT4, FBN1, FBXL4,
FERMT1, FEZF1, FGA, FGB, FGD1, FGF10, FGF17, FGF20, FGF8, FGFR1, FGFR2, FGFR3, FGG, FH, FIG4, FIGLA, FKRP, FKTN, FLCN, FLII, FLNA, FLNB, FLRT3, FLT4, FMR1,
FNBP4, FOS, FOXC1, FOXL2, FRAS1, FREM1, FREM2, FSCN2, FSHB, FSHR, FTO, FUZ, G6PC3, GABRD, GALT, GATA1, GATA3, GATA4, GATA5, GATA6, GBA1, GBA2, GBE1, GDF1, GDF6,
GFI1B, GHR, GJA5, GJB2, GJB3, GJB4, GJB6, GK, GLA, GLI2, GLI3, GNAS, GNRH1, GNRHR, GOPC, GP1BA, GP1BB, GP6, GP9, GPC3, GPC4, GPC6, GRIP1, GSC, GTF2H5,
GTF2I, GTF2IRD1, GUCA1B, GUCY1A1, H19, H6PD, HAMP, HARS2, HBA1, HBA2, HBB, HCCS, HDAC8, HES7, HESX1, HEXB, HFE, HFM1, HGD, HHAT, HIRA, HJV, HLA-B, HLA-DPB1, HMGA2,
HNF1A, HNF1B, HOXA13, HOXD13, HPRT1, HPSE2, HRAS, HS6ST1, HSD17B3, HSD17B4, HSD3B2, HSPG2, HUWE1, HYLS1, IDH1, IDH2, IDH3B, IER3IP1, IFT27, IFT80, IGF2, IGHV4-34, IL10, IL10RB, IL12RB2,
IL17F, IL17RA, IL17RD, IL23R, IMPDH1, IMPG2, INPP5E, INSL3, INSR, IRF6, IRX5, ITGA2B, ITGA8, ITGB3, JAG1, JAM3, KANSL1, KAT6B, KCNAB2, KCNQ1OT1, KDM5C, KDM6A, KIF7, KIFBP, KISS1,
KISS1R, KIT, KIZ, KLF6, KLHL10, KLHL7, KLLN, KMT2D, KRAS, LAMB2, LARGE1, LARS2, LEPR, LETM1, LFNG, LHB, LHCGR, LHX1, LHX3, LHX4, LIG4, LIMK1, LMNA, LMNB1, LRAT,
LRIG2, LRP2, LRRFIP2, LZTFL1, MAD1L1, MAGEL2, MAK, MAMLD1, MAP2K1, MAP2K2, MAP3K1, MBD5, MBTPS2, MCC, MCFD2, MECP2, MED12, MEFV, MEGF8, MERTK, MESP2, MID1, MIPOL1, MKKS, MKS1,
MLH1, MLH3, MMP1, MNX1, MPLKIP, MSH2, MSH6, MSR1, MSX1, MT-CO1, MT-CO2, MT-CO3, MT-ND1, MT-ND4, MT-ND5, MT-ND6, MT-TF, MT-TH, MT-TL1, MT-TQ, MT-TS1, MT-TS2, MT-TW, MTM1, MYH3,
MYH9, NAA10, NALCN, NANOS1, NBEAL2, NBN, NDN, NDP, NECTIN1, NEK1, NEK2, NELFA, NEXMIF, NF1, NFIX, NHP2, NIN, NIPBL, NKX2-5, NLRP3, NOBOX, NOD2, NOP10, NOTCH2, NPHP1,
NR0B1, NR2E3, NR3C1, NR5A1, NRAS, NRL, NSD1, NSD2, NSDHL, NSMF, NSUN2, OBSL1, OCRL, OFD1, OPHN1, ORC1, ORC4, ORC6, OTX2, PAFAH1B1, PALB2, PAPSS2, PAX2, PAX3, PAX6,
PCARE, PCNT, PCSK1, PDE11A, PDE4D, PDE6A, PDE6B, PDE6D, PDE6G, PDE8B, PDGFRL, PEX1, PEX10, PEX11B, PEX12, PEX13, PEX14, PEX16, PEX19, PEX2, PEX26, PEX3, PEX5, PEX6, PGR,
PHF6, PHF8, PHGDH, PIEZO2, PIK3CA, PITX2, PLAU, PLEC, PLG, PLIN1, PMM2, PMS1, PMS2, PNPLA6, POC1A, POF1B, POLA1, POLD1, POLG, POLR1C, POLR1D, POLR3A, POLR3B, POMGNT1, POMGNT2,
POMK, POMT1, POMT2, POR, PORCN, PPARG, PPM1B, PPP1R3A, PQBP1, PRCD, PRDM16, PREPL, PRKAR1A, PRKN, PRLR, PROK2, PROKR2, PROM1, PROP1, PRPF3, PRPF31, PRPF4, PRPF6, PRPF8, PRPH2,
PRRX1, PRTN3, PSAT1, PSMC3IP, PTCH1, PTCH2, PTDSS1, PTEN, PTH1R, PTPN11, PTPN12, PTPN22, PTPRJ, PUS1, PYCR1, RAB18, RAB23, RAB3GAP1, RAB3GAP2, RAB40AL, RAD21, RAD51C, RAD54B, RAF1, RAI1,
RAPSN, RARB, RBBP8, RBM10, RBM28, RBM8A, RBP3, RDH12, RECQL4, RET, RFC2, RGR, RHO, RIN2, RIPK4, RIT1, RLBP1, RNASEL, RNF216, RNU4ATAC, ROM1, ROR2, RP1, RP2, RP9,
RPE65, RPGR, RPGRIP1, RPGRIP1L, RPL11, RPL15, RPL26, RPL35A, RPL5, RPS10, RPS17, RPS19, RPS24, RPS26, RPS29, RPS6KA3, RPS7, RSPH1, RSPH9, RTEL1, RXFP2, RXYLT1, SAG, SALL1, SALL4,
SATB2, SC5D, SCARB2, SCP2, SDCCAG8, SDHB, SDHC, SDHD, SEC23A, SEMA3A, SEMA3E, SEMA4A, SEPTIN12, SERPINE1, SETBP1, SETD5, SF3B4, SHH, SHOC2, SIL1, SIX6, SKI, SLC19A2, SLC26A2, SLC29A3,
SLC34A2, SLC35D1, SLC39A4, SLC3A1, SLC52A2, SLC52A3, SLC7A14, SLX4, SMAD3, SMAD4, SMARCA2, SMARCA4, SMARCB1, SMARCE1, SMC1A, SMC3, SMOC1, SMS, SNAP29, SNRNP200, SNRPN, SNX3, SOS1, SOX10, SOX11,
SOX18, SOX2, SOX3, SOX9, SPATA16, SPATA7, SPRY4, SRCAP, SRD5A2, SRY, SSTR5, STAC3, STAG3, STAR, STAT1, STAT4, STEAP3, STK11, STRA6, STRC, STS, STT3B, STUB1, SUFU, SYCP3,
TAC3, TACR3, TAF4B, TALDO1, TBC1D20, TBCE, TBL2, TBX1, TBX15, TBX2, TBX22, TBX3, TBX4, TBX6, TCF4, TCOF1, TCTN2, TCTN3, TERC, TERT, TFAP2A, TFR2, TGFB1, TGFBR1, TGFBR2,
THOC6, TINF2, TLR4, TMCO1, TMEM216, TMEM231, TMEM67, TMEM70, TNFRSF1A, TNXB, TOPORS, TP53, TP63, TPM2, TRAF3IP2, TRIM32, TRMT10A, TSC1, TSC2, TSPYL1, TTC8, TTR, TUB, TULP1, TWIST1,
TWNK, UBA1, UBE2A, UBE3B, UBR1, UFD1, UNG, UPB1, UPF3B, UQCC2, USB1, USH2A, USP9Y, VAMP7, VANGL1, VHL, VPS13B, VWF, WAS, WASHC5, WDPCP, WDR11, WDR35, WFS1, WIPF1,
WNT10A, WNT3, WNT4, WNT5A, WNT7A, WRAP53, WRN, WT1, WWOX, YARS2, YWHAE, ZBTB16, ZBTB20, ZDHHC9, ZEB2, ZFPM2, ZIC3, ZMPSTE24, ZMYND10, ZMYND15, ZNF513, ZP1, ZSWIM6
